# small-subunit processome

Organism: Arabidopsis thaliana
Source: Gene Ontology annotations
Aspect: cellular component
Evidence codes: IBA biological aspect of ancestor; IEA electronic annotation

A large ribonucleoprotein complex that is an early preribosomal complex. In S. cerevisiae, it has a size of 80S and consists of the 35S pre-rRNA, early-associating ribosomal proteins most of which are part of the small ribosomal subunit, the U3 snoRNA and associated proteins.

Genes annotated directly (2):
- AT1G06720 (P-loop containing nucleoside triphosphate hydrolases superfamily protein): part of, IBA; IEA
- IMP4 (Ribosomal RNA processing Brix domain protein): part of, IBA; IEA

Genes annotated directly: part of, IBA (31):
- AT5G14050 (Transducin/WD40 repeat-like superfamily protein)
- FIB1 (fibrillarin 1)
- RPS13A (ribosomal protein S13A)
- AT5G66540 (U3 small nucleolar ribonucleoprotein)
- AT5G22100 (RNA cyclase family protein)
- FIB2 (fibrillarin 2)
- PWP2 (periodic tryptophan protein 2)
- AT5G16130 (Ribosomal protein S7e family protein)
- AT1G48830 (Ribosomal protein S7e family protein)
- NOF1 (U3 small nucleolar RNA-associated protein)
- AT3G28230 (something about silencing protein)
- AT3G11964 (RIBOSOMAL RNA PROCESSING 5)
- AT3G06530 (ARM repeat superfamily protein)
- YAO (Transducin/WD40 repeat-like superfamily protein)
- AT5G61330 (rRNA processing protein-like protein)
- AT3G57000 (nucleolar essential protein-like protein)
- EMB2777 (Sas10/U3 ribonucleoprotein (Utp) family protein)
- AT3G60770 (Ribosomal protein S13/S15)
- AT4G30990 (ARM repeat superfamily protein)
- AT5G08420 (RNA-binding KH domain-containing protein)
- AT4G28200 (U3 small nucleolar RNA-associated-like protein)
- EDA7 (embryo sac development arrest 7)
- EMB2271 (Transducin/WD40 repeat-like superfamily protein)
- AT3G57940 (GNAT acetyltransferase (DUF699))
- AT3G10530 (Transducin/WD40 repeat-like superfamily protein)
- AT3G02560 (Ribosomal protein S7e family protein)
- AT1G10490 (GNAT acetyltransferase (DUF699))
- AT5G20160 (Ribosomal protein L7Ae/L30e/S12e/Gadd45 family protein)
- AT3G21540 (transducin family protein / WD-40 repeat family protein)
- AT5G52490 (Fibrillarin family protein)
- EMB2762 (CCAAT-binding factor)

Genes annotated directly: part of, IEA; IBA (11):
AT5G27120, EDA14, AT4G02400, AT3G12860, NOP56, AT3G05060, AT1G69070, AT5G08600, AT5G27140, AT1G26530, AT2G46230

Genes annotated directly: part of, IEA (4):
AT4G04940, AT5G36980, MEE21, TOZ

Identifier: GO:0032040
Synonyms: small subunit processome; SSU processome
Parent terms: is a preribosome; is a nuclear protein-containing complex; part of nucleolus
